microRNA set: cysteine-S-conjugate beta-lyase activity (GO:0047804)
Species: Homo sapiens
Database: miEAA, GO Annotations indirect mature

microRNAs (1):
hsa-miR-193b-3p
